Organism: Homo sapiens
Source: Rat Genome Database disease ontology annotations
Evidence codes: EXP inferred from experiment; IAGP association of genotype and phenotype

Genes annotated directly (1):
- PIEZO2 (piezo type mechanosensitive ion channel component 2): EXP from CTD; IAGP from OMIM; IAGP from ClinVar PMID:24726473; 1 more

Disease: Marden-Walker Syndrome
Identifier: DOID:9000467
Synonyms: Blepharophimosis, micrognathia, immobile facies, kyphoscoliosis, limb contractures, pigeon breast, and arachnodactyly; Connective Tissue Disorder, Marden-Walker Type; Generalized connective tissue syndrome; MWKS; MWS
Parent terms: is a blepharophimosis; is a syndrome; is a connective tissue disease; is a Arachnodactyly; is a Contracture; is a Multiple Abnormalities
